nerve compression syndrome
Saccharomyces cerevisiae S288C, Alliance of Genome Resources disease annotations

Mechanical compression of nerves or nerve roots from internal or external causes. These may result in a conduction block to nerve impulses (due to MYELIN SHEATH dysfunction) or axonal loss. The nerve and nerve sheath injuries may be caused by ISCHEMIA; INFLAMMATION; or a direct mechanical effect.

Identifier: DOID:573
Synonyms: entrapment neuropathies; entrapment neuropathy; external nerve compression syndromes; internal nerve compression syndromes; nerve compression syndromes; nerve entrapment
Parent terms: is a syndrome; is a peripheral nervous system disease
Evidence codes: IEA electronic annotation

Associated genes (1):
- DAS2 (putative uridine kinase DAS2): marker via orthology, IEA based on Uck1 (Rno)
